adenine nucleotide transmembrane transporter activity (GO:0000295)
Danio rerio, FishEnrichr library GO Molecular Function 2018

Set type: genes annotated to a Gene Ontology molecular function

Genes (12):
slc25a42, slc25a23b, slc35b2, slc25a23a, slc25a24, slc35b4, slc25a25a, LOC566378, slc25a17, slc25a25b, slc35b3, slc25a24l
